Relations of Homo sapiens SPTSSB in curated interaction databases, through Pathway Commons

SPTSSB interacts with SPTLC1 (IntAct/DIP) [PMID 19416851]; SPTLC2 (IntAct/DIP) [PMID 19416851]; SPTLC3 (IntAct/DIP) [PMID 19416851].
SPTSSB is affected by pyridoxal 5'-phosphate(2-) (IntAct) [PMID 14681455, 19416851, 19648650, 33558761].
SPTSSB is in a complex with SPTLC1 (IntAct/CORUM) [PMID 14681455, 19416851, 19648650, 33558761]; SPTLC2 (IntAct/CORUM) [PMID 14681455, 19416851, 33558761]; SPTLC3 (IntAct/CORUM) [PMID 14681455, 19416851, 19648650, 33558761].